# chr9 108568319 108568861

Organism: Mus musculus
Source: miEAA, miRBase Cluster precursor

microRNAs (2):
mmu-mir-191, mmu-mir-425
